microRNA set: regulation of phosphatidylinositol dephosphorylation (GO:0060304)
Species: Mus musculus
Database: miEAA, GO Annotations indirect mature

microRNAs (8):
- mmu-miR-26a-5p
- mmu-miR-9-5p
- mmu-miR-15a-5p
- mmu-miR-223-3p
- mmu-miR-301b-3p
- mmu-miR-324-3p
- mmu-let-7b-5p
- mmu-miR-136-5p
